Gene list: Suppression Of HMGB1 Mediated Inflammation By THBD WP4479
Species: Homo sapiens
Database: Enrichr library WikiPathways 2024 Human
Set type: genes taking part in a curated pathway
Resource: https://www.wikipathways.org/

Genes (9):
- NFKBIA (NFKB inhibitor alpha)
- RELA (RELA proto-oncogene, NF-kB subunit)
- NFKB1 (nuclear factor kappa B subunit 1)
- CHUK (component of inhibitor of nuclear factor kappa B kinase complex)
- AGER (advanced glycosylation end-product specific receptor)
- IKBKG (inhibitor of nuclear factor kappa B kinase regulatory subunit gamma)
- IKBKB (inhibitor of nuclear factor kappa B kinase subunit beta)
- HMGB1 (high mobility group box 1)
- THBD (thrombomodulin)
